# MP_INCREASED_BONE_MINERAL_CONTENT

Organism: Mus musculus
Source: MSigDB 2026.2.Mm, Mammalian Phenotype Ontology

elevation in the amount (usually in grams/cm) of bone mineral divided by a bone-scanned area

Members (261):
4930591A17Rik 4933428G20Rik A430005L14Rik Abca2 Abitram Acbd5 Acox1 Adam17 Adgra1 Adpgk Adprs Afap1l2 Ager Ahcyl1 Ak4 Ank Ankrd9 Anks1 Ankub1 Ano5 Ap1ar Ap4e1 Apcdd1 Aph1a Arfip1
Arhgef16 Arsj Atp13a3 Atp6v0a1 Atp6v1a Atp8b2 Atp8b4 Atrn Atxn7 Atxn7l2 B3galt2 Bach1 Bbs2 Bcl11b Bcl2l12 Bnc1 Cbr4 Cbx6 Cd14 Cd300lg Cdh23 Ceacam11 Cfap300 Ckb Clcf1
Clcn7 Cnot7 Cnr2 Cog4 Col1a1 Col1a2 Cox7a2 Cpne7 Cramp1 Csmd3 Ctsh Cwc22 Cxxc5 Cygb Cyp2c38 Dap Dbn1 Ddx41 Defb14 Dgcr2 Dguok Disp3 Dlg4 Dock9 Dop1b
Dscc1 Dsg1b Edem1 Eef1b2 Efcab14 Efr3b Ehf Eif2s1 Emc3 Emx1 Epb41l1 Erp44 Fads1 Fam120a Fam20a Far1 Fbn2 Fbxo30 Fgf23 Fkbp11 Fnbp1l Foxj3 Frzb Fut4 Gcgr
Gda Gna14 Gnb1 Gsto2 Gtpbp10 Gys1 H13 H1f4 H2bc21 Haao Hcst Hdac6 Hgsnat Hhatl Hip1 Hmx2 Hoxa10 Hpca Hsd17b1 Ids Il17ra Il6st Kcnd3 Kif3b Klhl42
Leprot Lingo2 Lonp1 Lrrk1 Map3k1 Mas1 Mast2 Mcam Meis1 Mep1a Mettl24 Mettl25 Mgme1 Mif4gd Mindy2 Mlec Mlx Mpzl1 Mstn Mturn Myh2 Myo3b Nadk Ncoa1 Ndufa8
Neurod2 Ninj2 Nos1 Npr3 Nptn Nr0b1 Nr1d1 Nrde2 Nup62 Orc1 Osbpl3 Osm Pcdh15 Pcgf2 Pcsk5 Pde4dip Pdyn Peli3 Phactr1 Pitpnm3 Plcb4 Plekha1 Plekhm1 Pmch Pnck
Polr3a Popdc1 Postn Ppp4r1 Psd3 Ptpn3 Ptprd Pttg1ip Pum2 Pxk Pyy Rabl6 Rbbp4 Rbm22 Rep15 Rimklb Rnf10 Rpusd3 Rspo1 Safb2 Sash1 Satb1 Sbf1 Scarb2 Sdhaf3
Sdhc Secisbp2l Setd3 Sgsh Shank2 Siglec15 Sik1 Slc37a2 Slc38a3 Slc3a1 Slc44a1 Snap29 Snap47 Snrpb2 Sost Sostdc1 Spns2 Srcin1 Ssh2 Stx16 Stxbp5 Stxbp5l Syncrip Taar6 Tafa3
Tcf7l2 Tcirg1 Tenm4 Tex261 Tg Thbs1 Thra Tlk2 Tlr4 Tmem106b Tmem108 Tmem127 Tmem174 Tmem176a Tmem248 Tmem42 Tmem64 Tmub2 Tnfsf11 Tns3 Trh Trim39 Txnl1 Tyrobp Unk
Ush1c Usp15 Vangl1 Vwce Wdr37 Wnt10a Wnt5b Zbtb48 Zfp341 Zfp654 Zhx3

Exact source: MP:0010123
